ZOPICLONE
Homo sapiens, Probes & Drugs

Targets (20):
- GABRP (gamma-aminobutyric acid type A receptor subunit pi): biochemical pActivity 7.54
- RECQL (RecQ like helicase): biochemical pActivity 5.85
- GABRQ (gamma-aminobutyric acid type A receptor subunit theta): biochemical pActivity 7.54
- GABRA4 (gamma-aminobutyric acid type A receptor subunit alpha4): biochemical pActivity 7.54
- GABRB3 (gamma-aminobutyric acid type A receptor subunit beta3): biochemical pActivity 7.54
- GABRG2 (gamma-aminobutyric acid type A receptor subunit gamma2): biochemical pActivity 7.54
- GABRB1 (gamma-aminobutyric acid type A receptor subunit beta1): biochemical pActivity 7.54
- MAPT (microtubule associated protein tau): biochemical pActivity 6.02
- GABRA2 (gamma-aminobutyric acid type A receptor subunit alpha2): biochemical pActivity 7.54
- GABRG3 (gamma-aminobutyric acid type A receptor subunit gamma3): biochemical pActivity 7.54
- GABRB2 (gamma-aminobutyric acid type A receptor subunit beta2): biochemical pActivity 7.54
- GABRA3 (gamma-aminobutyric acid type A receptor subunit alpha3): biochemical pActivity 7.54
- GABRA5 (gamma-aminobutyric acid type A receptor subunit alpha5): biochemical pActivity 7.54
- GABRA1 (gamma-aminobutyric acid type A receptor subunit alpha1): biochemical pActivity 7.54
- GABRD (gamma-aminobutyric acid type A receptor subunit delta): biochemical pActivity 7.54
- ADORA3 (adenosine A3 receptor): biochemical pActivity 4.74
- GABRE (gamma-aminobutyric acid type A receptor subunit epsilon): biochemical pActivity 7.54
- GABRG1 (gamma-aminobutyric acid type A receptor subunit gamma1): biochemical pActivity 7.54
- GABRA6 (gamma-aminobutyric acid type A receptor subunit alpha6): biochemical pActivity 7.54
- TSPO (translocator protein): agonist
